Organism: Mus musculus
Source: Alliance of Genome Resources curated wild-type expression
Aspect: anatomical structure

Genes expressed here (19):
- Ccn2 (cellular communication network factor 2): (TS20, RNA in situ) PMID:15981023
- Col2a1 (collagen, type II, alpha 1): (TS20, RNA in situ) PMID:24726282; (TS20, RNA in situ) PMID:22708793
- Fgf20 (fibroblast growth factor 20): (TS20, RNA in situ) PMID:11900978
- Foxa3 (forkhead box A3): (TS20, RNA in situ) PMID:8187630
- Foxo1 (forkhead box O1): (TS20, knock-in reporter) PMID:21397048
- Gata6 (GATA binding protein 6): (TS20, RNA in situ) PMID:18191120
- Gli1 (GLI-Kruppel family member GLI1): (TS20, RNA in situ) PMID:9152005
- Hoxa10 (homeobox A10): (TS20, RNA in situ) PMID:8625796
- Hoxd11 (homeobox D11): (TS20, RNA in situ) PMID:8625796
- Ihh (Indian hedgehog): (TS20, RNA in situ) PMID:17481601; (TS20, RNA in situ) PMID:23913870
- Lgr5 (leucine rich repeat containing G protein coupled receptor 5): (TS20, RNA in situ) PMID:18191120
- Papss2 (3'-phosphoadenosine 5'-phosphosulfate synthase 2): (TS20, RNA in situ) PMID:17436279
- Pcsk6 (proprotein convertase subtilisin/kexin type 6): (TS20, RNA in situ) PMID:8698813
- Pkdcc (protein kinase domain containing, cytoplasmic): (TS20, knock-in reporter) PMID:19465597
- Ptch1 (patched 1): (TS20, RNA in situ) PMID:11118883
- Pth1r (parathyroid hormone 1 receptor): (TS20, RNA in situ) PMID:7524627
- Runx2 (runt related transcription factor 2): (TS20, RNA in situ) PMID:23792766; (TS20, RNA in situ) PMID:11969258; 3 more
- Runx3 (runt related transcription factor 3): (TS20, RNA in situ) PMID:11969258; (TS20, RNA in situ) PMID:17481601
- Sox9 (SRY (sex determining region Y)-box 9): (TS20, RNA in situ) PMID:22708793

Structure: radius-ulna pre-cartilage condensation
Identifier: EMAPA:17420
Parent terms: is a forelimb pre-cartilage condensation; part of forearm mesenchyme
